Organism: Homo sapiens
Source: Enrichr library DisGeNET
Set type: genes associated with a disease
Resource: https://www.disgenet.org

Genes (20):
- EZH2 (enhancer of zeste 2 polycomb repressive complex 2 subunit)
- SLC14A2 (solute carrier family 14 member 2)
- PVT1 (Pvt1 oncogene)
- MTR (5-methyltetrahydrofolate-homocysteine methyltransferase)
- ATP6V1B2 (ATPase H+ transporting V1 subunit B2)
- CD86 (CD86 molecule)
- BCL2 (BCL2 apoptosis regulator)
- CREBBP (CREB binding lysine acetyltransferase)
- LPP (LIM domain containing preferred translocation partner in lipoma)
- TYMS (thymidylate synthetase)
- IFNA2 (interferon alpha 2)
- TNFAIP3 (TNF alpha induced protein 3)
- KMT2D (lysine methyltransferase 2D)
- ATP6AP1 (ATPase H+ transporting accessory protein 1)
- MYD88 (MYD88 innate immune signal transduction adaptor)
- RRAGC (Ras related GTP binding C)
- BCL10 (BCL10 immune signaling adaptor)
- KDSR (3-ketodihydrosphingosine reductase)
- MTHFR (methylenetetrahydrofolate reductase)
- EBF1 (EBF transcription factor 1)

Gene set: Lymphoma, Follicular, Grade 2
